Gene list: C2BBe1
Species: Homo sapiens
Database: Enrichr library DepMap WG CRISPR Screens Sanger CellLines 2019
Set type: genes whose CRISPR knockout reduces the fitness of a cancer cell line
Resource: https://depmap.org/

Genes (304):
HSCB METTL18 TRIM37 NDUFC2 C9orf85 CCDC51 COG3 BOLA3 UQCRQ PGAM1 WDR46 TLCD1 NOTCH2NLA POLR3G ANLN SC5D PDIA5 ZNF479 VEZF1 YWHAE FTH1 NOP9 FMC1-LUC7L2 KATNB1 KRTAP4-8
SLC16A1 TMEM167A RFK TLK2 CHPT1 ARHGEF7 ZNF83 SRSF6 MICOS10 ASH2L S100G MRPS6 TMSB4Y CDK12 CCNB1 IQCB1 VTI1B MST1 ZNF85 PPP1R14B CMTR1 CPSF4 MAU2 NHLRC2 KIF18B
ZNF630 DNAJA1 GPHRA AIRIM STT3A TAF8 THG1L NUP58 WFIKKN2 RBM48 RAP1B ZRANB2 EEF2KMT GLRX5 IER3IP1 SHC1 DDRGK1 KCTD9 YIPF5 CKS2 UCHL5 RTTN NDOR1 POLRMT TMEM258
TOMM7 DNM1L MRPL41 CFAP20 OSTC FKBP3 SLC25A26 UFC1 ACTR3C LGALS9 RAB1A SLC33A1 EIF4G2 DNAJB11 TAF2 TTC19 DPCD ACTR1A SARS2 SPTLC1 PA2G4 GTF3C4 PYURF SASS6 COA5
BTAF1 STX4 TCAF1 SFSWAP MRPS18C C19orf53 KRAS PPP3R1 IDH3A TOMM20 ACTB MYH9 NDUFA8 CEP350 FXN MRPS16 RCN2 NFYB ZNF486 PCM1 KLF5 JUP UBE2Z SNAP23 PIGC
PGK1 MRPS25 H2BC5 PDZK1 ITGB1 CYFIP1 TAS2R46 GML TPRKB RNF4 SKAP2 RTEL1 FDXR IMPDH2 WBP1 NDUFAF1 ACLY PTPA PITRM1 CDCA5 AZI2 CEACAM5 TRMT11 HIBCH LAGE3
WFDC13 PPP2R3C MMS19 PSMG1 NXT1 MRPS35 FASN ITGAV UBA6 CCNL1 COX20 ZNF285 UBA5 HSP90B1 PPIL1 DNAAF10 ADH5 NDUFS5 PLAGL2 IFNA5 SHOC2 DHX33 MRPL35 PSMG2 NIT2
GFM1 RPRD1A NDUFAB1 KDSR DIS3 ZNF664 TRIP13 DDX3X METAP1 ANXA8L1 PAICS PPP4R2 COX7C NFIA MUC20 DPAGT1 ZMAT2 DHPS SMS GTF2H2 NDUFA13 TIMM22 CSTF1 FAM25A CIAO2A
YAP1 XRCC3 TOE1 H2BC21 HSBP1 ELP2 SLC25A38 POLR1E NDUFB1 CSTA VCF2 GET3 AKTIP LIN28B GYPE ME1 MVD ERGIC2 ATP5MF DSG2 DYDC1 CYCS PPP1CA KRTAP9-2 NDUFA11
FNBP4 CD86 UFSP2 NT5C3A DEFB103A CHRFAM7A PRB1 SKP2 UFL1 CENPU MBTPS2 GTF3C5 MRPL42 FDPS DSTN RTCB SLC35A3 ACVR2A GTF2H4 ACACA LETMD1 PTMA PARD6B TFAM AMD1
TXNDC9 SPMIP10 SCAP ISCA1 ALG10B ZNHIT6 RWDD4 KSR1 MRPS11 SPIN2A MRPS34 ATP5PB GABPB1 NDE1 SOS1 PRKCI BMPR1A RRAGC GTF2H3 TGIF2LY ATP5F1B NDUFA3 TCEAL7 RTRAF NDUFB5
PIGB OGDH DOHH TRMT10C FAAP24 MCTS1 INTS15 MIX23 TCERG1 NOC4L SEC62 ATF4 MRPS33 NDUFB10 CCNC ZCRB1 TTC4 BORA VPS26A EGFR IFNL2 TNPO1 DDX51 BAK1 SRP72
YEATS4 GET1 PRPF39 MSMO1
